Relations of Homo sapiens ASPN in curated interaction databases, through Pathway Commons

ASPN interacts with ITIH2 (BioGRID) [PMID 33961781]; PSMD2 (BioGRID) [PMID 31136974]; SELENOM (BioGRID) [PMID 33961781].